SMC3 HepG2 hg19
Homo sapiens, Enrichr library ENCODE TF ChIP-seq 2015

Set type: target genes near binding peaks of a transcription factor in ChIP experiments
Resource: http://genome.ucsc.edu/ENCODE/downloads.html

Genes (2000):
A2M, AAA1, AAAS, AADAT, AAMDC, AAMP, AARS2, AASDH, ABCA1, ABCA15P, ABCA17P, ABCC2, ABCD2, ABCF2, ABCG1, ABCG8, ABHD2, ABHD3, ABI1, ABLIM3, ABR, ABT1, ACBD5, ACE2, ACKR3,
ACSL5, ACSM3, ACSM5, ACTR3C, ACYP2, ADAM17, ADAM28, ADAT2, ADCY10, ADGRF3, ADGRG6, ADH4, ADPRM, AFG2B, AFMID, AFP, AGAP2, AGAP2-AS1, AGMAT, AGXT, AHSG, AIMP1, AIMP2, AIRIM, AKR1A1,
AKR1C1, AKR1C4, ALB, ALCAM, ALDH6A1, ALDH7A1, ALG1, ALG10, ALG13, ALG3, ALG5, ALKBH2, ALKBH7, ALPK1, ALS2, AMACR, AMBP, AMN1, ANAPC2, ANGPTL1, ANGPTL8, ANKIB1, ANKRD1, ANKRD13C, ANKRD13C-DT,
ANKRD2, ANKRD31, ANKRD34A, ANKRD39, ANKRD46, ANKRD6, ANKS4B, ANO3, ANP32E, ANXA2P2, ANXA2R, ANXA9, AOX1, AP3M1, AP4E1, AP5M1, APLF, APOB, APOC2, APOF, APOH, APOL6, ARB2A, AREL1, ARFIP1,
ARHGAP22, ARHGAP24, ARHGAP5-AS1, ARHGEF16, ARL15, ARL4A, ARL8B, ARMC1, ARMC10, ARNT, ARPC1A, ARPC3, ARRDC3, ARSK, ARV1, ASAH1, ASB16-AS1, ASB8, ASCC2, ASF1A, ASGR1, ASGR2, ASNSD1, ASPHD1, ATAD2B,
ATE1, ATF6, ATF7, ATF7IP2, ATG16L1, ATG7, ATN1, ATP10D, ATP5F1B, ATP5MC1, ATP5ME, ATP6V0E2, ATP6V1G2, AURKB, AXDND1, AZGP1, AZI2, B2M, B3GLCT, B4GALNT1, B4GALT3, BACE1, BAG4, BAK1, BANF1,
BARX2, BATF2, BBS1, BBS5, BBS7, BCAR1, BCAS1, BCAS2, BCAS4, BCDIN3D, BCKDHA, BCL6, BCO2, BCOR, BCRP2, BDH1, BDH2, BDP1, BECN1, BEND3, BIRC2, BIRC3, BLOC1S5, BLOC1S5-TXNDC5, BLZF1,
BNIP1, BOD1L1, BOLA3, BOLA3-DT, BORCS7, BORCS7-ASMT, BORCS8, BORCS8-MEF2B, BPIFB2, BPNT1, BRCA1, BST2, BTBD18, BTC, BTG1, BTN2A1, BTN2A3P, BUB1B, BUD13, BUD31, BYSL, C11ORF48, C11orf52, C11orf65, C11orf71,
C12orf60, C15orf40, C18orf32, C19orf53, C1orf115, C1orf220, C1orf52, C1QBP, C1R, C1RL, C1S, C2CD3, C2CD5, C2orf76, C3, C4BPB, C4orf33, C4orf46, C5orf22, C6orf89, C8A, C8B, C8orf44, C8orf44-SGK3, C9orf43,
C9orf72, CA13, CA5A, CACUL1, CALB2, CALCRL, CALM2, CAMK2D, CAMKMT, CAMLG, CAMTA2, CAPN1, CAPNS1, CAPZA1, CARS1, CASP10, CASP7, CASS4, CATIP, CATSPER4, CATSPERD, CATSPERG, CBLN2, CBR4, CCDC121,
CCDC142, CCDC144CP, CCDC149, CCDC163, CCDC175, CCDC59, CCDC69, CCDC7, CCDC83, CCDC86, CCDC88A, CCL14-CCL15, CCL15, CCL20, CCL23, CCND1, CCNL1, CCR1, CCT4, CCT7, CD274, CD68, CD7, CD80, CD8A,
CDC27, CDC37L1, CDC40, CDC42SE1, CDCA7, CDIP1, CDIPT, CDK17, CDK5RAP1, CDKN1A, CDS2, CEACAM1, CEBPB, CEMIP2, CENPU, CEP104, CEP120, CEP135, CEP78, CEPT1, CES1, CES1P1, CES3, CES4A, CFAP119,
CFAP126, CFAP20, CFAP210, CFAP410, CFAP68, CFAP69, CFLAR, CGRRF1, CHD2, CHD9, CHMP1B, CHMP3, CHMP5, CHRNA2, CHTOP, CIB2, CIDECP1, CILK1, CIMIP5, CIMIP6, CISD3, CISH, CITED2, CLCF1, CLDN1,
CLDN6, CLNS1A, CLPB, CLTB, CLU, CLUL1, CNIH1, CNNM1, CNPY1, CNPY2, COA1, COA6, COBLL1, COG2, COG3, COG8, COIL, COL6A4P1, COMMD2, COMMD6, COMTD1, COPE, COPS2, COPS4, COPS5,
COPZ1, COQ10A, COQ10B, COQ4, COQ5, COTL1, COX15, COX16, COX6B1, COX8A, COXFA4L3, CPE, CPEB3, CPEB4, CPNE1, CPNE4, CPSF1, CRADD, CREB3, CREB3L4, CREBL2, CREG2, CREM, CRIPT, CSDE1,
CSE1L, CSNK1G3, CSRNP2, CSTF1, CSTF2, CSTPP1, CT62, CTNND1, CTSV, CUEDC1, CUL2, CUL5, CUL7, CUTC, CUX1, CWC25, CWF19L1, CWF19L2, CXorf58, CYB561D1, CYB5B, CYB5R4, CYB5R5, CYP8B1, CYREN,
DAAM1, DAB2, DBI, DCAF10, DCAF11, DCC, DCPH1, DCPS, DCTN1, DCTN6, DDC, DDRGK1, DDX18, DDX24, DDX27, DDX49, DEF6, DEFB1, DEMA1, DENND4B, DEPP1, DET1, DFFB, DGAT1, DGAT2,
DHRS1, DHRS13, DHRS7, DHX33, DHX38, DIP2B, DLG1, DLGAP1-AS1, DLX1, DMAC2, DNAAF10, DNAJC14, DNLZ, DNMT3A, DNPH1, DNTTIP2, DOC2GP, DOCK4, DOP1A, DPH7, DPM1, DPP4, DPP8, DPP9, DPY19L1,
DPY30, DQX1, DRC8, DTWD1, DTWD2, DUSP11, DXO, DYNC2I2, DZANK1, E2F6, E4F1, EAPP, EARS2, ECHDC2, ECI1, EDAR, EDC4, EDEM2, EEF1A1, EEF1AKMT1, EFCAB7, EFHD1, EFNB1, EFR3A, EFTUD2,
EGOT, EHD1, EHD2, EI24, EID2, EID2B, EIF1AD, EIF2B4, EIF2S1, EIF3G, EIF3I, EIF4EBP3, EIF6, EIPR1, ELF3, ELMOD3, ELOVL6, ELOVL7, ELP3, ELP6, EMC4, EMG1, EML3, ENDOG, ENOX2,
ENTPD3-AS1, EOLA2, EP400, EPCIP-AS1, EPDR1, EPM2A, EPM2AIP1, EPS8L3, ERAL1, ERCC5, ERI1, ERLIN2, ERMN, ERMP1, ERV3-1, ESCO1, ESR1, ETAA1, ETF1, ETFDH, ETV5, EVA1B, EXD1, EXD2, EXD3,
EXOC4, EXOC5, EXOC6B, EXOG, EXOSC6, EXT2, EXTL3, F10, F12, F7, FABP1, FADS1, FAHD2A, FAM156A, FAM162A, FAM186A, FAM216A, FAM220A, FAM225A, FAM227B, FAM43A, FAM47E-STBD1, FAM50B, FAM53C, FAM66B,
FAM8A1, FAN1, FANCA, FANCL, FASTKD1, FASTKD5, FBXL13, FBXO22, FBXO34, FBXO36, FBXO40, FBXO6, FCF1, FCHO2, FEM1B, FGA, FGFBP2, FGG, FHIT, FIBP, FIP1L1, FITM2, FIZ1, FKBP10, FLACC1,
FLJ21408, FLJ40852, FLNB, FLRT3, FLT3LG, FNBP4, FNDC3B, FNTB, FOS, FOSB, FOSL2, FOXA2, FOXA3, FOXP1, FRG1, FRG1BP, FRK, FRS3, FRY, FSD1L, FUCA1, FUT5, FXN, G6PC1, GADD45A,
GADD45B, GALK2, GALM, GALNT4, GANC, GAR1, GAS5, GATA4, GATA6, GATAD1, GATC, GCKR, GDF15, GDPD1, GEMIN2, GEMIN4, GEMIN6, GFM1, GGCT, GGNBP1, GGT7, GHITM, GIN1, GJC3, GLIPR1L2,
GLTP, GLTPD2, GMCL1, GMPS, GNAI3, GNAS, GNB2, GNG5, GOLGA1, GOLGA4, GOLPH3L, GON7, GOPC, GOT1, GOT2, GPAA1, GPATCH11, GPC6, GPCPD1, GPHA2, GPKOW, GPR156, GPR160, GPR37L1, GPX3,
GPX8, GRAMD1C, GRIK4, GRK2, GRPR, GSPT1, GSS, GSTA1, GSTA4, GTF2E1, GTPBP10, GTPBP3, GTPBP4, GUCY2EP, GULP1, GYG2P1, GYS1, H1-10, H1-10-AS1, H1-4, H2AC17, H2AC8, H2AZ1, H2BC10, H2BC17,
H2BC7, H4C3, H4C4, HAAO, HADHA, HADHB, HAL, HARS1, HARS2, HAUS6, HAUS7, HAX1, HBQ1, HDAC11, HDDC3, HDLBP, HEATR5A, HEATR5B, HEBP2, HECTD3, HELQ, HERPUD1, HES1, HEXIM2, HIBCH,
HIC1, HIF1A, HIF1AN, HIGD2A, HINT3, HIRIP3, HLCS, HMG20A, HMGB3P1, HMOX1, HNRNPK, HNRNPR, HNRNPUL1, HOOK2, HOXA5, HOXC10, HPD, HPR, HROB, HSD17B11, HSD17B4, HSD17B6, HSD52, HSPA2, HSPA9,
HSPD1, HTR1E, IARS1, ID1, IER2, IER3, IFI27L1, IFI35, IFIT1, IFITM2, IFRD1, IFT122, IFT172, IFT38, IFT46, IFT56, IFT70A, IFT81, IGFBP1, IGHMBP2, IGSF23, IK, IL17RC, IL17REL, IL6R,
ILK, INHBC, INKA2, INO80B, INO80B-WBP1, INO80C, INO80D, INSYN2B, INTS1, INTS12, INTS4, INTS5, INTS6, IPO4, IPO8, IPO9, IQGAP2, IRF2, IRF9, ISG20, ISM1, IST1, ITGA1, ITGA10, ITGA6,
ITGAV, ITGB3BP, ITPR1, JADE1, JADE2, JAG1, JAK2, JPX, KANSL3, KAT2B, KAT5, KAT7, KATNBL1, KBTBD6, KBTBD7, KCNF1, KCNJ11, KCNT1, KCTD18, KCTD19, KCTD6, KDELR1, KDM1A, KDM3B, KDM8,
KHK, KIAA0753, KIAA1143, KIF15, KIF16B, KIF20A, KIF20B, KIFAP3, KIFBP, KLHDC1, KLHDC3, KLHL20, KLHL28, KLHL3, KNG1, KNTC1, KRABD5, KRIT1, KRT40, KRT8, KRTAP1-1, KRTCAP2, KYNU, LAPTM4A, LARP4,
LARP7, LARS1, LCAT, LCMT1, LCMT2, LCN10, LDHD, LDLR, LEAP2, LEO1, LGALS8-AS1, LIAS, LINC00235, LINC00254, LINC00261, LINC00313, LINC00466, LINC00479, LINC00482, LINC00921, LINC01547, LINC01549, LINC01588, LINC02716, LINC02913,
LIPA, LIX1, LMBRD1, LMO1, LOC100128126, LOC100130581, LOC100130890, LOC100130987, LOC100131496, LOC100132273, LOC100132356, LOC100268168, LOC100272228, LOC100288428, LOC100288432, LOC100293516, LOC100302650, LOC100379224, LOC100422737, LOC100499227, LOC100499467, LOC100505478, LOC100505549, LOC100505676, LOC100505715,
LOC100505894, LOC100506385, LOC100506474, LOC100506585, LOC100506649, LOC100506686, LOC100506844, LOC100506866, LOC100507053, LOC100507250, LOC100507266, LOC100507300, LOC100616668, LOC100630918, LOC145783, LOC150776, LOC151534, LOC152217, LOC201617, LOC201651, LOC254128, LOC283050, LOC283089, LOC283104, LOC283194,
LOC284294, LOC284385, LOC285375, LOC285456, LOC285540, LOC285626, LOC286190, LOC339803, LOC339874, LOC388796, LOC400604, LOC401588, LOC440117, LOC440288, LOC440900, LOC441461, LOC63930, LOC644838, LOC645431, LOC646278, LOC647979, LOC648691, LOC727710, LOC728084, LOC730102,
LOC730668, LOC84931, LONP1, LRCH4, LRG1, LRGUK, LRIG3, LRRC36, LRRC49, LRRC4C, LRRC59, LRRC71, LSM1, LSM11, LTBR, LYAR, LYRM4, LYRM9, LZTFL1, LZTS3, MACROH2A2, MAF, MALAT1, MALL, MAML2,
MAP3K11, MAPDA, MAPK14, MAPK1IP1L, MAPKBP1, MAPT, MARCHF5, MARS1, MARVELD2, MASP2, MAT1A, MAT2A, MAT2B, MB, MB21D2, MBIP, MBL2, MBNL2, MBTPS2, MCL1, MCM3, MCM8, MDC1, MDP1, MED12L,
MED18, MED20, MED23, MED29, MED4, MED7, MELTF, MEP1A, MEST, METTL2A, METTL3, MGME1, MGST3, MICAL3, MICU1, MIEN1, MIPEP, MIR100HG, MIR130A, MIR1322, MIR1323, MIR138-1, MIR152, MIR1538, MIR1539,
MIR1915, MIR1915HG, MIR197, MIR22, MIR3175, MIR320A, MIR3655, MIR3676, MIR3939, MIR449C, MIR4519, MIR4729, MIR4757, MIS18BP1, MISO1, MITD1, MKS1, MLH1, MLLT10P1, MLLT11, MMACHC, MMP19, MNAT1, MND1, MOB3B,
MOB4, MOGAT3, MON1B, MORF4L2, MOSPD3, MPLKIP, MPZL2, MPZL3, MRFAP1L1, MROCKI, MRPL1, MRPL13, MRPL17, MRPL21, MRPL3, MRPL30, MRPL32, MRPL34, MRPL38, MRPL39, MRPL42, MRPL44, MRPL52, MRPL54, MRPL55,
MRPL58, MRPS10, MRPS18C, MRPS21, MRPS23, MRPS30, MRPS31, MRPS33, MS4A15, MST1P2, MT1DP, MTBP, MTERF1, MTF2, MTFR2, MTG2, MTMR9, MTNAP1, MTO1, MTRF1, MTSS1, MUS81, MXI1, MYH7B, MYO18A,
MYO1B, MZT2A, MZT2B, N4BP2, N4BP2L2, NAA20, NABP1, NABP2, NADK2, NAE1, NARS1, NAXD, NBPF10, NBR1, NBR2, NCBP2, NCEH1, NCKIPSD, NDRG1, NDUFA1, NDUFA12, NDUFA2, NDUFA6, NDUFAB1, NDUFAF1,
NDUFAF4, NDUFB10, NDUFB11, NDUFB6, NDUFB7, NDUFB8, NDUFS4, NDUFV1, NECAP1, NECAP2, NEIL3, NEK5, NES, NEU4, NEURL2, NEURL3, NEXMIF, NFE2L2, NFKBIL1, NFKBIZ, NFU1, NFX1, NGEF, NHLRC1, NHSL1,
NIBAN2, NIF3L1, NIFK, NIP7, NIPSNAP2, NLE1, NLRC4, NLRX1, NMB, NME6, NME7, NOB1, NOC3L, NOL11, NOL12, NOL9, NOM1, NOP10, NOP58, NOP9, NOXA1, NPLOC4, NPY1R, NR1H2, NR1I3,
NR2C1, NRAS, NRDC, NRSN2, NRTN, NSG2, NTHL1, NUCB1, NUDCD2, NUDT17, NUDT5, NUDT9, NUP107, NUP214, NUP35, NUP43, NUP98, NUPR1, OAS3, OCEL1, OCRL, ODAD1, ODAD3, ODR4, OGDH,
OGG1, OGT, OLFML3, OMA1, OPA1, OPA3, ORC3, OSGIN2, OSMR, OTUD3, OTUD7B, OXTR, P4HA1, PABIR1, PABPC1, PAFAH2, PAGR1, PAIP2, PAK6, PANK2, PAPOLA, PAPOLG, PARL, PARM1, PARP10,
PARP2, PARP3, PARPBP, PAXBP1, PBLD, PCBP1, PCDH15, PCDHA13, PCDHB10, PCDHB12, PCDHB13, PCDHB2, PCDHB7, PCDHB8, PCDHGA2, PCDHGB2, PCDHGB7, PCF11, PCGEM1, PCNA, PCP4, PCYT1A, PDE4A, PDLIM5, PDRG1,
PDS5B, PDZD9, PEG10, PET100, PET117, PEX13, PEX3, PEX6, PFDN4, PGAP2, PGBD1, PGBD4, PHACTR4, PHB2, PHF14, PHKG1, PHLDA1, PHLDB2, PHTF2, PIGC, PIGF, PIGH, PIGL, PIH1D1, PIK3IP1,
PIM2, PIP5K1C, PIPOX, PKIB, PKN3, PLEKHH3, PLEKHM3, PLOD2, PLOD3, PLPP3, PLPP6, PLXNB1, PLXNB3, PMPCB, PMS2, PMVK, PNN, PNRC1, POC1A, POLE3, POLM, POLQ, POLR1F, POLR1H, POLR2C,
POLR2H, POLR3B, POLR3D, POLR3GL, POMK, POMT1, PON2, POU2AF3, POU2F1, PPFIBP1, PPHLN1, PPIF, PPIH, PPM1F, PPME1, PPP1CB, PPP1R3D, PPP1R8, PPP1R9A, PPP2CB, PPP2R1A, PPP2R3C, PPWD1, PRAME, PRDM10,
PRDM4, PRDX5, PRECSIT, PREPL, PRIM1, PRIM2, PRKAB2, PRKCG, PRNP, PRORP, PROS1, PROZ, PRPF18, PRR14L, PRRC2C, PRXL2A, PSENEN, PSMA2, PSMB4, PSMB5, PSMB6, PSMB7, PSMC3IP, PSMD9, PSMG3,
PSMG3-AS1, PSPC1, PTP4A1, PTPN6, PTPRK, PTPRU, PUS7L, PYGM, PYROXD2, QDPR, QPCTL, QTRT2, R3HCC1, RAB14, RAB2B, RAB30, RABAC1, RABGGTA, RABGGTB, RABIF, RABL3, RAD51D, RAD9B, RADIL, RAF1,
RAI1, RALGAPA1, RAPGEF3, RARS1, RARS2, RASAL2, RASSF6, RBBP9, RBKS, RBL1, RBM10, RBM12, RBM17, RBM19, RBM3, RBM4, RBM42, RBM45, RBM48, RBM8A, RBMS1, RBPJL, RCAN3, RCAN3AS, RDH5,
RECQL, RECQL5, REEP5, REPS1, RERG, RETSAT, REX1BD, RGPD8, RGS9, RHBDD2, RHOB, RHOC, RHOJ, RHOT2, RIF1, RIGI, RIN2, RIOX1, RMDN1, RMI1, RNASE8, RND1, RND3, RNF113A, RNF144B,
RNF146, RNF150, RNF216, RNF216P1, RNF224, RNF39, RNF43, RNF6, RNF7, RNU4ATAC, ROM1, ROR1, RP9P, RPL11, RPL22L1, RPL23, RPL24, RPL26L1, RPL34, RPL36, RPL36A, RPL36A-HNRNPH2, RPL37, RPL38, RPL5,
RPL7, RPL9, RPLP0, RPN1, RPN2, RPP14, RPP40, RPPH1, RPRM, RPS15, RPS19BP1, RPS25, RPS26, RPS27, RPS4X, RPS6KB2, RPS7, RPS9, RPTOR, RRP15, RRP8, RRS1, RSAD1, RSF1, RSL24D1,
RSRP1, RTN4, RTN4R, RUFY4, RWDD3, S100P, S100PBP, SAAL1, SACK1D, SAP30BP, SAR1B, SARDH, SASH1, SAT1, SAXO5, SBK2, SCAF8, SCAP, SCARA5, SCARB1, SCARNA2, SCD, SCFD2, SCLT1, SCN2A,
SCN3A, SCNN1G, SCO1, SCRN2, SDC1, SDC2, SDHAF1, SDHAF4, SDHAP3, SDHC, SEC14L1, SEC22B, SEC23B, SECISBP2L, SELENBP1, SELENOH, SEM1, SEMA3F, SENP7, SEPHS2, SERINC1, SERPINA10, SERPINA11, SERPINA3, SERPINA6,
SERPINB8, SERPINC1, SERPINF1, SERPINF2, SETD1A, SETDB1, SF3A3, SF3B1, SF3B3, SF3B5, SF3B6, SGCE, SGK2, SGO2, SGPL1, SGTA, SH3GL1, SH3GLB1, SH3RF2, SHLD1, SIKE1, SIRT4, SKA2, SKIC3, SKIDA1,
SLC13A5, SLC14A2, SLC16A14, SLC19A2, SLC1A4, SLC22A11, SLC22A9, SLC23A1, SLC25A12, SLC25A16, SLC25A18, SLC25A20, SLC25A22, SLC25A36, SLC25A37, SLC25A44, SLC25A5-AS1, SLC25A51, SLC28A1, SLC29A3, SLC2A2, SLC2A8, SLC30A5, SLC30A6, SLC35A2,
SLC35A3, SLC35D1, SLC36A1, SLC37A4, SLC38A4, SLC39A1, SLC39A11, SLC45A4, SLC5A10, SLC5A11, SLC5A9, SLC7A11, SLC9A4, SLX9, SMAD5, SMAD6, SMARCAD1, SMARCAL1, SMARCC2, SMC2, SMCO4, SMG7-AS1, SMIM12, SMIM26, SMIM29,
SMIM7, SMTNL2, SNHG20, SNHG32, SNHG5, SNHG7, SNORA17A, SNORD115-47, SNORD1C, SNORD32A, SNORD50A, SNRNP200, SNRNP27, SNRPB2, SNRPD1, SNRPE, SNRPF, SNTB1, SNX10, SNX13, SNX15, SNX17, SOCS2, SOX13, SPAG5,
SPAG7, SPATA12, SPATA17, SPATA20, SPATA41, SPECC1, SPEF1, SPEF2, SPG11, SPOCD1, SPP1, SPRED2, SPRY1, SPRY4, SPRYD7, SPTY2D1, SRARP, SRGAP1, SRI, SRRM3, SRSF3, SRSF4, SRSF7, SRXN1, SSBP1,
SSNA1, SSR2, ST6GALNAC2, ST7L, STAG2, STAM2, STAT2, STAT6, STEAP1, STEAP1B, STEAP2, STIP1, STMP1, STX12, STX16, STX16-NPEPL1, STX18, STX6, STYK1, SUGT1P3, SULF2, SULT1C2, SULT2A1, SUMF2, SUPT4H1,
SVIL, SWSAP1, SYNM, SYS1, TACO1, TADA3, TAF1A, TAF1B, TAF1C, TAFA2, TANGO6, TATDN3, TBC1D13, TBC1D14, TBC1D19, TBC1D23, TBCE, TBL1X, TBL3, TBP, TBX1, TBX21, TCEA1, TCF12, TCF7L2,
TCHP, TCIM, TCTN3, TDRD7, TEDC1, TEF, TEFM, TENT2, TEP1, TESK2, TET1, TF, TFF3, TFPT, TGFA, TGFB2, TGS1, THAP10, THEM6, THOC5, THPO, THSD1P1, THUMPD1, TIMCC, TIMM10,
TIMM13, TIMM21, TIMM8B, TIPRL, TK1, TLN1, TLR1, TLR10, TLR6, TM4SF1, TM4SF5, TMBIM1, TMBIM6, TMC7, TMCO1, TMCO2, TMED1, TMED10, TMEM105, TMEM106C, TMEM11, TMEM134, TMEM135, TMEM139, TMEM140,
TMEM161B, TMEM184A, TMEM184C, TMEM198, TMEM222, TMEM230, TMEM234, TMEM41A, TMEM51, TMEM51-AS1, TMEM68, TMEM69, TMEM9, TMOD4, TMT1B, TMX4, TNFRSF10B, TNFRSF1A, TNFRSF21, TNPO3, TNR, TNS1, TOB2, TOMM5, TOMM7,
TOMM70, TOP1, TOR4A, TPD52L1, TPD52L2, TPH2, TPI1P2, TPPP3, TPRA1, TPST1, TPTE2P1, TPX2, TRAM1, TRAPPC12, TRAPPC13, TRAPPC4, TRAPPC5, TRIAP1, TRIB1, TRIB3, TRIP4, TRMT10C, TRMT6, TRMT61B, TRNAU1AP,
TRPC4AP, TRUB1, TRUB2, TSEN15, TSFM, TSHZ1, TSLIG1, TSLIG3C, TSNAX, TSNAX-DISC1, TSPAN16, TSPAN6, TTC33, TTC5, TTLL4, TTPAL, TTR, TUBB2A, TUBB4B, TUSC2, TUT7, TXNDC12, TXNDC17, UBA52, UBAP1,
UBB, UBE2F, UBE2F-SCLY, UBE2L6, UBE4A, UBL7, UBLCP1, UBOX5, UBR2, UBR7, UBXN2B, UGGT1, UGT2B4, UMPS, UQCC1, UQCC2, UQCC3, UQCC6, UQCRB, UQCRC1, UQCRC2, UQCRQ, UROD, USP19, USP2,
USP30, USP42, UTP15, UTP6, VCF1, VEGFD, VIL1, VIPAS39, VMA22, VPS13D, VPS18, VPS25, VPS26C, VPS29, VPS35L, VPS36, VPS37D, VPS45, VPS4B, VSIR, VSNL1, VTA1, VTI1A, VTN, VTRNA1-2,
WBP11, WBP2, WBP4, WDFY1, WDFY2, WDFY3-AS2, WDPCP, WDR11, WDR31, WDR33, WDR36, WDR41, WDR7, WDR81, WFDC10A, WHAMM, WIPF2, WRAP53, XPR1, XTBD1, YDJC, YJU2, YTHDF2, ZBBX, ZBED5,
ZBTB21, ZBTB3, ZBTB33, ZBTB49, ZBTB5, ZC3H12C, ZC3H12D, ZC3H13, ZC3H3, ZC3H4, ZC3H7B, ZC3H8, ZC3HAV1, ZC4H2, ZCCHC4, ZCRB1, ZDHHC1, ZDHHC6, ZFAND4, ZFP36, ZFP36L1, ZGRF1, ZKSCAN1, ZKSCAN3, ZKSCAN4,
ZKSCAN8, ZMAT2, ZMYM3, ZMYM6, ZNF114, ZNF155, ZNF17, ZNF181, ZNF184, ZNF205, ZNF211, ZNF217, ZNF221, ZNF223, ZNF224, ZNF225, ZNF226, ZNF227, ZNF230, ZNF234, ZNF256, ZNF260, ZNF266, ZNF280A, ZNF280C,
ZNF282, ZNF284, ZNF3, ZNF321P, ZNF324B, ZNF331, ZNF335, ZNF337, ZNF33B, ZNF341, ZNF345, ZNF350, ZNF354A, ZNF354B, ZNF391, ZNF398, ZNF408, ZNF414, ZNF417, ZNF425, ZNF426, ZNF44, ZNF443, ZNF461, ZNF490,
ZNF493, ZNF503, ZNF526, ZNF551, ZNF552, ZNF554, ZNF555, ZNF563, ZNF564, ZNF569, ZNF571, ZNF572, ZNF573, ZNF579, ZNF585A, ZNF585B, ZNF600, ZNF607, ZNF611, ZNF619, ZNF620, ZNF621, ZNF629, ZNF641, ZNF646,
ZNF668, ZNF674, ZNF69, ZNF696, ZNF708, ZNF709, ZNF747, ZNF764, ZNF780A, ZNF780B, ZNF786, ZNF79, ZNF790, ZNF814, ZNF843, ZNF846, ZNF883, ZNHIT1, ZNHIT6, ZNRF2, ZRANB3, ZSCAN12, ZSCAN31, ZSCAN9, ZSWIM1
